Warburg micro syndrome 1
Homo sapiens, Rat Genome Database disease ontology annotations

A Warburg micro syndrome characterized by microcephaly, microphthalmia, microcornea, congenital cataracts, optic atrophy, cortical dysplasia, in particular corpus callosum hypoplasia, severely impaired intellectual development, spastic diplegia, and hypogonadism that has material basis in autosomal recessive inheritance of homozygous or compound heterozygous mutation in the RAB3GAP1 gene on chromosome 2q21.

Identifier: DOID:0110716
Synonyms: Micro Syndrome 1; WARBM1
Parent terms: is a Warburg micro syndrome
Evidence codes: IAGP association of genotype and phenotype

Genes annotated directly (1):
- RAB3GAP1 (RAB3 GTPase activating protein catalytic subunit 1): IAGP from ClinVar; IAGP from OMIM; IAGP from ClinVar PMID:15216542; 10 more
